# PMC3228119__F1

Organism: Homo sapiens
Source: Harmonizome dataset PFOCR Pathway Figure Associations 2024
Set type: pathway
Association: protein-pathway associations extracted from figures in published literature
Measurement: association by literature curation

PI3K/AKT/mTOR signaling network regulates cell survival, proliferation, migration, metabolism, and apoptosis, integrating the growth factor signaling pathway, nutrient status, and other oncogenic pathways (Pathway Figure Optical Character Recognition, )

Genes (12):
BAD, EEF2K, EIF4E, IRS1, MTOR, PDCD4, PDK1, PTEN, RHEB, RICTOR, TSC1, TSC2

Study: PMC3228119
Link: https://pfocr.wikipathways.org/figures/PMC3228119__F1.html
